Organism: Macaca mulatta
Source: Gene Ontology annotations
Aspect: biological process
Evidence codes: IEA electronic annotation

Genes annotated directly (1):
- WNK1 (WNK lysine deficient protein kinase 1): involved in, IEA

Further genes annotated to more specific terms (7):
EXOC7, NUP62, RAB11A, RAB11FIP3, KIF20B, ECT2, ARF6

GO term: positive regulation of mitotic cytokinesis
Any process that activates or increases the frequency, rate or extent of mitotic cytokinesis.
Identifier: GO:1903490
Synonyms: positive regulation of cytokinesis after mitosis; up regulation of cytokinesis after mitosis; up regulation of mitotic cytokinesis; up-regulation of cytokinesis after mitosis; up-regulation of mitotic cytokinesis; upregulation of cytokinesis after mitosis
Parent terms: is a positive regulation of cytokinesis; is a regulation of mitotic cytokinesis
Regulates: positively regulates mitotic cytokinesis
Child terms with annotated genes: positive regulation of mitotic cytokinetic process (7)
